Gene set: amine
Species: Homo sapiens
Database: Harmonizome dataset GeneRIF Biological Term Annotations
Set type: biological term
Association: gene-biological term associations from literature-supported statements describing functions of genes
Measurement: association by literature curation

Genes (21):
ABCG2, AOC3, GGCX, LOXL1, LOXL2, LOXL3, LOXL4, MAOA, MCOLN1, NAT1, NPC1, PRNP, TAAR1, TAAR2, TAAR3P, TAAR4P, TAAR5, TAAR6, TAAR7P, TAAR8, TAAR9
